# folic acid-containing compound biosynthetic process

Organism: Canis lupus familiaris
Source: Gene Ontology annotations
Aspect: biological process
Evidence codes: IBA biological aspect of ancestor; IEA electronic annotation

The chemical reactions and pathways resulting in the formation of folic acid and its derivatives.

Genes annotated directly (2):
- FPGS (folylpolyglutamate synthase): involved in, IEA
- MTHFS (methenyltetrahydrofolate synthetase): involved in, IBA; IEA

Further genes annotated to more specific terms (18):
A0A8I3RQM2, MTHFD1, GCH1, SHMT2, A0A5F4C1E3, A0A8I3NWY7, SLC46A1, A0A8I3S643, ALDH1L1, A0A8I3MZN5, MTHFR, MTHFD1L, DHFR, LOC609612, A0A8I3SBH2, MTHFD2, SHMT1, MTHFD2L

Identifier: GO:0009396
Synonyms: folate and derivative biosynthesis; folate and derivative biosynthetic process; folate-containing compound biosynthesis; folate-containing compound biosynthetic process; folic acid and derivative biosynthesis; folic acid and derivative biosynthetic process
Parent terms: is a folic acid-containing compound metabolic process; is a modified amino acid biosynthetic process; is a pteridine-containing compound biosynthetic process
Child terms with annotated genes: tetrahydrofolate biosynthetic process (19); tetrahydrofolylpolyglutamate biosynthetic process (1)
